Organism: Mus musculus
Source: DIANA-TarBase v9

Targets supported by HITS-CLIP (1):
Dhx15

microRNA: mmu-miR-3073b-3p
